Organism: Canis lupus familiaris
Source: Gene Ontology annotations
Aspect: biological process
Evidence codes: IEA electronic annotation

Genes annotated directly (3):
- C5AR2 (complement C5a receptor 2): involved in, IEA
- C3AR1 (complement C3a receptor 1): involved in, IEA
- C5AR1 (complement C5a receptor 1): involved in, IEA

GO term: complement component C5a signaling pathway
A G protein-coupled receptor signaling pathway initiated by a C5a component of the complement pathway binding to a complement receptor, and ending with regulation of a downstream cellular process. C5a is a peptide derived from the C5 complement factor.
Identifier: GO:0038178
Synonyms: complement component C5a-induced signaling pathway
Parent terms: is a complement receptor mediated signaling pathway; is a G protein-coupled receptor signaling pathway
